Set: CREB5
Organism: Mus musculus
Source: Enrichr library JASPAR PWM Mouse 2025
Set type: genes with a predicted binding motif of a transcription factor near the promoter
Resource: https://jaspar.elixir.no/

Genes (938):
Adcyap1, Barhl1, Vpreb1a, Or3a1, Asb2, Fdft1, Styx, Timp3, Myoz2, Zc3h4, KIAA0408, Or4d5, Dusp16, Tceal6, Muc13, Zscan20, Otoa, Spag6, Cenpe, Hoxb7, Pot1a, Oxsr1, Ifna7, Cycs, Asb11,
Lipc, Pet100, Crebzf, Polr1h, Ilf3, Mtfp1, Hspa14, Thnsl1, Retsat, Anapc1, Gnptab, Larp7, Il6, KRTAP4-5, Ptprs, Coa7, Musk, Csrp3, Lrrc57, Pla2g6, Amn1, Spam1, Rad51b, MS4A6A, Cnppd1,
Ccnq, C5ar2, Or5b3, H2bc13, Pwwp3a, Cwf19l1, Icam2, Tmem45a, Crlf2, Dck, Spmap1, Ints7, Selenop, Nat8, Csta1, Intu, OR7G1, Spatc1l, Ess2, Retreg2, ZNF747, SERPINB3, OR2T8, Rraga, Trim2,
Dcps, Srrd, Aifm2, Cnot9, ZNF34, KRTAP4-3, Zfand2b, Or2l13, Zfp212, Tecpr2, ZNG1F, Trim17, Csnk2a2ip, Tsr2, H2bc26, Garin5a, TAS2R13, Tead1, Ndufb5, Hlcs, SPIN2B, Dnai3, SIAH1, Chia1, Ccnh,
Usp48, Fan1, Otogl, Slc6a4, Cdhr5, Krtap4-1, Gphb5, Socs4, CLDN34, Tgfbrap1, Cabp5, Tro, Taf7l, Dtl, Zdhhc19, SPDYE21, Ndufs8, Slc38a6, Gng3, Mlf1, Or51i1, Map1lc3a, Exosc6, Etnk2, Csnk1g2,
Pcdhga5, OR5T2, Sorbs1, Lelp1, Tie1, Bnip3l, Uxt, DEFB132, Smim31, Il31ra, Snrnp27, Nup133, Rpp38, Kdm5b, KHDC1L, LILRB5, H3c7, Bbof1, Gprasp1, Akr1b10, H2ap, Adap1, Nedd1, Slc9a1, Pou2af1,
Klf9, Rbm33, OR8H3, Arhgap6, Thoc2, Kctd11, Eif3d, Epb42, Diaph3, Fyn, Cbr1, Tra2a, Adck5, Hoxd1, Tbc1d22a, Atg7, Gtf3c1, Ppt1, Ccdc33, Tbrg4, Zfp143, Btaf1, Ccdc192, Ring1, Or2ag2,
Tmc1, Dlk1, OR10AG1, Slc3a2, Arhgdig, Or52e5, Sirpb1a, Med31, Enam, Mmab, Pram1, Or4c11, OR14C36, Med10, Fscn1, Or10p1, Clba1, Cdh26, Srfbp1, Potefam1, Or10ad1, Cd209a, Lrrtm4, Ptges, Cdnf,
OR14A2, Smim29, Cox8a, Cops2, Nabp1, OR7A17, Anxa13, Alg13, Gpaa1, TNFRSF10D, Loxl3, Tyrobp, Ddx5, Kif4-ps, Ccdc201, Cenpa, FTL, Cers1, Fabp4, Ncor1, Rcsd1, Slc10a5, Dpep2nb, Letm2, Arl4d,
Tesc, Blm, SERPINA3, Zmat4, Saxo1, Ube4a, H2ac25, Zbp1, Cdcp2, Ralgapa1, Cln5, Ncdn, Nr4a3, Vcpkmt, Rit2, Banf2, Tspan3, Dqx1, Ccdc196, Tnip2, Cdca2, ZNF519, OR5H15, Gemin6, Josd2,
Slc25a36, Sts, Fkbpl, S100a9, Nup214, Bbs5, Rrp1b, Nanos1, Nlrp9b, Rnaseh1, Spata31h1, Eml2, Micos10, Cenpk, Flcn, Ccin, Ogdhl, Luzp1, Mre11a, Rps13, Cspg5, Rpl34, Foxd3, Mipep, Gzmb,
SPATA31F1, Gripap1, Jpt2, Dmtf1, Zfp593, Atxn7, Tnfrsf13c, TCL1B, Prl, Coq3, Magi1, Opa3, Csf2ra, OR4A16, Or52w1, Or2t1, Cdkal1, KRTAP13-3, OR4X2, Rnf25, Or8k3, Tes, Traf4, Skic8, Erlec1,
Mpzl3, Apobr, Sphk2, H2ab2, VN1R4, Slc37a1, Galnt17, Ube2h, Rd3, PPP1R2B, Abce1, Mrpl49, Sgk3, Ubqln3, Ppp1r35, Wasf3, NT5C1B-RDH14, Or5al1, Kpna2, Lmbrd1, Ppp2ca, Dnaja4, Myocd, Ctdnep1, Fhip1b,
Polg2, Chchd6, Gsdma, Avpr1b, Mocs3, Fxyd2, Dcun1d1, Atp6v0c, Spice1, Psma1, Clasp2, Mfn1, Adgrf4, Or52a5, Ndufa9, Cars2, Fahd1, Nt5c3, Atl3, Msantd5, Ifi44l, Nfx1, Ppp1r12c, Actr3b, Pinx1,
Pcsk2, Calca, Pkn1, Ubn1, Tac4, Pld3, Rbm3, Chmp2a, Mkks, Nyap2, Tbl3, Rps6ka3, Or4b1, OR8G3, Haus2, Klk1, Gpr119, Magohb, Gadl1, Dok7, Pcna, TAS2R40, Fmo4, Apol7a, Tppp2,
Jund, ZNF780A, Zbtb21, Dusp8, Wnt10a, Samsn1, Trappc2, Sult2a1, Ccr1, Proca1, Tex13d, Acox2, Cdk2ap2, Lyzl6, OR51V1, Anapc4, Fbf1, Zfand2a, Prkd2, Or2h1, B4gat1, Igsf11, Gstm1, CYP2J2, Pcdhac2,
Bub3, ZNF892, C1qtnf7, Aph1a, ZNF724, Nxf2, Bacc1, ZNF605, Ralgapb, ERVFRD-1, Rbm18, Ldlr, Nupr1, Map3k13, Or10q1, Mrgprx1, Trmo, Slc35f5, Or4c15, Ppm1a, Plscr1, Itih1, Psme3, Nlrp4e, Kif13b,
Bcl2a1a, Plxna2, Cep295nl, Gbp6, Ccdc62, Pnoc, FAM9B, Jun, Anapc10, Ndufa5, REG1B, Cenpw, Rgs3, Ctr9, Cdadc1, Ppp1r15a, Dph3, Cenpp, Acot9, Cep95, Bco1, Snn, Pde7a, Cd200r1, Gatc,
Lrrc18, Or5d18, H2ac4, Glod4, Rfx1, Soat2, Tet3, Stk32c, Atxn3, Or6c3, TP53TG5, TAS2R10, Abhd11, Garin1b, Ccl8, Stk36, Efcab3, Magea10, Ikbkb, Tmem250, Or9i1, Dlc1, Rab43, Slc25a3, Skor2,
Mxra8, Habp4, S1pr2, Slc22a5, Npl, Dapl1, Fnbp4, Pnma1, Dydc2, Mad2l1bp, Crisp3, Tef, Tecta, Nudt18, Mterf1a, Mynn, CLCA4, Or2f2, OR2A1, Elovl5, Pik3c2g, Mageb6-ps, Ammecr1l, Cip2a, Dusp13b,
Slc6a2, OR5AC2, Mgp, Prc1, Tiprl, Cox7a2l, Cradd, Apoc1, Mnat1, Csrp2, Xab2, Armcx5, Vamp5, Elp2, Dsg2, Alkbh1, Ube2s, Hps4, Pax6, Pln, Nppb, Rhoj, Fam76b, C1s1, TSSK1B,
Pcdhb4, Dcaf10, Vwa7, Glyr1, Pdha2, Cs, Nme7, Acsl4, Spata45, Prss54, Or51b6, Cdh15, Zc3h6, Or2t6, Bloc1s6, Trim40, Rnf32, Eif4a1, Fabp9, Coq10b, Serpinb9, Erich2, Arf4, Sdr39u1, Rgs9bp,
Mrm3, Dram1, Hdac9, ZNF429, Sephs2, Mageb5, Tas2r139, Slc38a9, Dpm1, Prdx5, TAS2R1, Colq, Ppfia4, Smpdl3a, Rasef, Or9k2, OR2AP1, Srek1ip1, OR8G5, Rbm28, CCL4L2, Or4k15, ZNF845, Mrpl13, Or2at4,
Slc13a4, Thoc7, PRR23B, Cdc42, OR5M1, C3, Tm4sf4, Asmt, Slc25a15, Alpk1, Plekha4, Cic, OR2AK2, Sult4a1, Hsd3b1, Tmem183a, H2bc1, Gad1, Kics2, Nol8, Icam1, Uty, Mrpl40, Rnase10, Esm1,
Tpr, Mstn, Msantd7, Oas1b, Cstf2, Gsdmc, Uts2, Pigl, Mturn, Plod3, Zfp341, Mvk, C1qtnf5, Lyve1, Gmnn, Lair1, Or10a3, Or5m11, Or8d2, Tnp1, CALML5, Ttll1, Ear3, Serpinb2, Plekhm1,
Pcdhb14, Tmc7, Ripk2, Sptbn4, Ppp2r1a, Or10v1, Tas2r142-ps5, Ddit4l, Gabarapl1, Trim44, Rnft2, Nkx6-3, Ackr4, Brca1, C2cd2, H2al3, Amtn, Rtf1, Or8a1, Gje1, Slc1a7, Adat1, Med27, Tex101, Tbx22,
Mri1, Braf, Smoc2, Dlec1, Nipsnap3a, Aadacl4, Nlrx1, Plpp6, ZNF345, Trnt1, Or2a14, Carnmt1, Fam53c, Naalad2, Fbxo33, Trmt61a, Tmem147, Gsg1, Zfp775, Selplg, Odr4, Gpr61, Chordc1, Asb12, Cmklr2,
Psme2, Aldh1a1, Pcdhb15, Pcdha9, Pcdhb5, Nbr1, Xpnpep1, Acox3, Dhx40, Gapdhs, Plk2, Mtx3, Rabgef1, MIURF, Phykpl, Zbtb38, Runx2, Rbm7, Gcg, Trim45, Syt13, Ntmt2, Dcun1d4, Il13, Fam32a,
Dhx8, Sf1, Or8b3, Ube2b, Crx, MAGEC3, Nox4, SLCO1A2, Rap2a, VN1R5, Defa6, Paip2, Trmt5, Cylc2, Dntt, LOC107987479, OR2T5, Garin4, Tmem38a, Mllt10, Sf3b5, Gne, Igf2r, Chek2, Ccl27a,
Stxbp3, Pfdn2, Or4d2, Exoc1l, Ndufa11, Celf3, SLC22A9, Prss51, Myo1a, Mrpl38, Wfdc3, Chga, Brca2, Siva1, Napsa, Terf2, Adrm1, Sult6b1, Erlin2, Ubqlnl, Ptch2, Chd7, Gng7, Gga1, Asb17,
Nit1, Gpc1, OR7E24, Kdelr2, Bpnt1, Katnip, Tmem170, Mal2, Ugt1a7c, Slc4a10, Scamp3, Mpz, NLGN4Y, Or10g3, Ltbp1, Saraf, Eif4a3, OR5T3, Zmynd15, Il22ra1, CYP3A5, Sybu, Lekr1, Dapk3, Sepsecs,
Pmfbp1, Mthfd1l, Or52n2, Enkur, Gtpbp10, Serpinb12, Klrb1, Calcb, Ift57, Cxcl10, CES2, Or10g9, Usp39, Praf2, Ubald2, Klhl12, Abitram, Ftmt, Fbxw20, Tspyl1, Entpd5, Cox5b, Dand5, Npvf, Mcm7,
Adam20, Heca, Phf7, Ugt1a6a, Dctn3, Spring1, Hc, Cwc22, Slirp, Il1r2, OR2AJ1, Elavl1, Sdr16c5, Zcchc4, Gzmk, Ndufa10, Cd8a, Bpifa1, Nampt, Emc10, Snrpa, Nrl, Serinc3, Or10a2, Elmod3,
Dzip3, Acot6, Zfp367, SSX4B, Eci2, Fam170b, Or6c6, Tmem151a, SLFN12L, Rab9b, Tex44, Or52n1, Gtsf1l, OR4C46, Rhod, Tmem198, Lrig3, Prmt9, Pigo, Cinp, Fgfr1, Cacna2d4, Senp2, Acot1, Ppp2r5b,
Ogdh, Ahi1, OR5P2, Sec61g, F12, Creb5, PRAMEF7, Srsf1, Mapk1ip1l, Gk5, Ifit3, Ilrun, Prss2, Rnft1, Entpd8, Snu13, Klrc1, Cpb1, Pnma3, Padi1, Snrpb2, Rbsn, Icam4, Alg14, Mia3,
Rdh16, Il17f, Rnf148, Asb15, OR1A2, Mapk1, Clec2d, Or4d10, Dnah8, Rps14, Mvp, Gapdh, Kif11, Allc, Sycp3, Gna13, Vps37b, Pmaip1, Svs3a, DYNLT1, Nutm1, Arpc1b, Tmem33, Faxc, Prkcsh,
Plcz1, Il33, Nop58, Uspl1, Pnma8c, Pde4c, Slc38a1, Tchhl1, Hbs1l, Homez, Adam28, Tinf2, RBMY1D, Cdrt4, Tslp, Stx6, Adra1a, Actg1, Or1n1, Blmh, Ttr, Klb, Rab11fip3, Il9r, Usf1,
OR7G2, Rchy1, TAS2R14, Pdpr, TGIF2LY, SERPINA1, Ccdc124, AU040320, Frmpd2, Ahcy, Wsb1, Ch25h, Alyref
